Set: Tonsil-L2-non-GC-Tf-regs
Species: Homo sapiens
Database: Enrichr library Azimuth 2023
Set type: marker genes of a cell type
Resource: https://azimuth.hubmapconsortium.org/

Genes (9):
- CD2 (CD2 molecule)
- GBP2 (guanylate binding protein 2)
- GBP5 (guanylate binding protein 5)
- PYHIN1 (pyrin and HIN domain family member 1)
- S100A4 (S100 calcium binding protein A4)
- TNFRSF1B (TNF receptor superfamily member 1B)
- TNFRSF4 (TNF receptor superfamily member 4)
- TNFRSF9 (TNF receptor superfamily member 9)
- UTS2 (urotensin 2)
